Set: MP_DOUBLE_AORTIC_ARCH
Species: Mus musculus
Database: MSigDB 2026.2.Mm, Mammalian Phenotype Ontology
Description: defect in which the main aorta tube splits into large left and right branches (right and left aortic arches), encircling the trachea and esophagus, before becoming one tube to go to the lower body
Exact source: MP:0004159

Members (10):
- Aldh1a2 (aldehyde dehydrogenase family 1, subfamily A2)
- Cxcr4 (C-X-C motif chemokine receptor 4)
- Ift27 (intraflagellar transport 27)
- Invs (inversin)
- Nrp1 (neuropilin 1)
- Pcsk5 (proprotein convertase subtilisin/kexin type 5)
- Pitx2 (paired-like homeodomain transcription factor 2)
- Tbx1 (T-box 1)
- Vangl2 (VANGL planar cell polarity 2)
- Vegfa (vascular endothelial growth factor A)
